Organism: Escherichia coli K-12
Source: Gene Ontology annotations
Aspect: molecular function
Evidence codes: EXP inferred from experiment; IBA biological aspect of ancestor; IDA direct assay; IEA electronic annotation

Genes annotated directly (2):
- bisC (biotin sulfoxide reductase): enables, IDA PMID:15601707; IEA
- msrA (methionine sulfoxide reductase A): enables, EXP PMID:10964927; IBA; IEA

GO term: L-methionine (S)-S-oxide reductase activity
Catalysis of the reaction: [thioredoxin]-disulfide + L-methionine + H2O = L-methionine (S)-S-oxide + [thioredoxin]-dithiol.
Identifier: GO:0033744
Synonyms: methionine-S-oxide reductase activity
Parent terms: is a oxidoreductase activity, acting on a sulfur group of donors, disulfide as acceptor
